Organism: Danio rerio
Source: Alliance of Genome Resources disease annotations
Evidence codes: IEA electronic annotation

Associated genes (12):
- ada (adenosine deaminase): marker via orthology, IEA based on ADA (Hsa)
- apcs (amyloid P component, serum): marker via orthology, IEA based on CRP (Hsa)
- crp3 (C-reactive protein 3): marker via orthology, IEA based on CRP (Hsa)
- crp4 (C-reactive protein 4): marker via orthology, IEA based on CRP (Hsa)
- crp5 (c-reactive protein, pentraxin-related 5): marker via orthology, IEA based on CRP (Hsa)
- crp6 (C-reactive protein 6): marker via orthology, IEA based on CRP (Hsa)
- crp7 (C-reactive protein 7): marker via orthology, IEA based on CRP (Hsa)
- galca (galactosylceramidase a): marker via orthology, IEA based on GALC (Hsa)
- galcb (galactosylceramidase b): marker via orthology, IEA based on GALC (Hsa)
- il13 (interleukin 13): marker via orthology, IEA based on IL13 (Hsa)
- tnfa (tumor necrosis factor a (TNF superfamily, member 2)): marker via orthology, IEA based on TNF (Hsa)
- tnfb (tumor necrosis factor b (TNF superfamily, member 2)): marker via orthology, IEA based on TNF (Hsa)

Disease: Mycoplasma pneumoniae pneumonia
A bacterial pneumonia that is caused by the bacterial species Mycoplasma pneumoniae. The symptoms include chest pain, chills, dry cough which is not bloody, excessive sweating, fever, headache and sore throat.
Identifier: DOID:13276
Synonyms: cold agglutinin positive pneumonia; mycoplasmal pneumonia; mycoplasma pneumonia; mycoplasma pneumonias; pneumonia due to Eaton's agent; pneumonia due to mycoplasma pneumoniae
Parent terms: is a bacterial pneumonia; is a Mycoplasma Infections
